ARRDC1-AS1 (Homo sapiens): relations recorded in MSigDB transcription factor motif sets

ARRDC1-AS1 has its expression controlled by E2F1; EGR1; ESRRA; FOXQ1; GATA1; NR2F2; PITX2; PPARA; SP1.